Cell type: Macrophage, Colon, Colon Cancer
Species: Mus musculus
Database: CellMarker 2.0
Cell Ontology: CL:0000235
Papers: BCL9 regulates CD226 and CD96 checkpoints in CD8 T cells to improve PD-1 response in cancer +. Signal transduction and targeted therapy 2021 (PMID 34417435)
Tissue: Colon
Condition: Colon Cancer

Marker genes (4):
- Adgre1 (adhesion G protein-coupled receptor E1): experiment (PMID 34417435)
- Itgam (integrin alpha M): experiment (PMID 34417435)
- Cd68 (CD68 antigen): experiment (PMID 34417435)
- Csf1r (colony stimulating factor 1 receptor): experiment (PMID 34417435)
